GO term: nerve growth factor binding
Species: Xenopus tropicalis
Database: Gene Ontology annotations
Description: Binding to nerve growth factor (NGF).
Identifier: GO:0048406
Synonyms: beta-nerve growth factor binding; NGF binding
Parent terms: is a neurotrophin binding
Aspect: molecular function
Evidence codes: IBA biological aspect of ancestor

Genes annotated directly (2):
- nradd (neurotrophin receptor associated death domain): enables, IBA
- ngfr (nerve growth factor receptor): enables, IBA
